# Mouse 23 Ndnf HPF

Organism: Mus musculus
Source: Enrichr library Allen Brain Atlas 10x scRNA 2021
Set type: marker genes of a cell type
Resource: https://portal.brain-map.org/

Up-regulated or higher (55):
Agk Anapc13 Arl5a Atp5f1c Azi2 B630019K06Rik Bcat1 Epha10 Fam3c Fbxo36 Fgf9 Fstl1 Gab2 Gclm Gfpt1 Gpr137c Gucy1a1 Hs3st5 Idh3b Ivd Kctd17 Lbh Lgi2 Lyrm9 Mkrn2
Mpdz Mrpl12 Mrpl45 Mxd4 Ndufa12 Ndufa3 Nrbp2 Pank1 Pex5 Pfdn4 Pola1 Pvt1 Ralgapb Ranbp1 Rgs8 Sestd1 Slitrk4 Socs5 Srgap1 Tbc1d9 Tbl1x Tfcp2 Trpc7 Ube2j1 Ubr5
Vldlr Wwp1 Zbtb4 Zfp467 Zfp608

Down-regulated or lower (18):
Bcl11a, Cacna2d1, Cadm1, Chl1, Edil3, Grm7, Kcnj3, Pcsk2, Pde1a, Pde4b, Rprml, Smim48, Sorbs2, Sv2b, Tenm4, Tnr, Tspan13, Zbtb18
